Organism: Homo sapiens
Source: Harmonizome dataset GAD Gene-Disease Associations
Set type: disease
Association: gene-disease associations curated from genetic association studies
Measurement: genetic association by data aggregation from genome-wide association and other genetic association studies

Genes (9):
- HLA-DRB1 (major histocompatibility complex, class II, DR beta 1)
- KLRC1 (killer cell lectin like receptor C1)
- KLRC2 (killer cell lectin like receptor C2)
- KLRD1 (killer cell lectin like receptor D1)
- LILRB1 (leukocyte immunoglobulin like receptor B1)
- PDCD1 (programmed cell death 1)
- PTPN22 (protein tyrosine phosphatase non-receptor type 22)
- TNFRSF1A (TNF receptor superfamily member 1A)
- TNFSF13B (TNF superfamily member 13b)

Gene set: lupus erythematosus; rheumatoid arthritis
disease cluster belonging to disease group immune (Genetic Association Database)
